# Signaling by NTRK1 (TRKA)

Organism: Homo sapiens
Source: Harmonizome dataset Reactome Pathways 2024
Set type: pathway
Association: protein-pathway associations from curated pathways
Measurement: association by literature curation

Genes (115):
- NTRK1 (neurotrophic receptor tyrosine kinase 1)
- MAP2K2 (mitogen-activated protein kinase kinase 2)
- AP2A2 (adaptor related protein complex 2 subunit alpha 2)
- RALA (RAS like proto-oncogene A)
- PIK3CA (phosphatidylinositol-4,5-bisphosphate 3-kinase catalytic subunit alpha)
- DNM2 (dynamin 2)
- EGR2 (early growth response 2)
- EGR1 (early growth response 1)
- ID1 (inhibitor of DNA binding 1)
- SH3GL3 (SH3 domain containing GRB2 like 3, endophilin A3)
- EP300 (EP300 lysine acetyltransferase)
- SRC (SRC proto-oncogene, non-receptor tyrosine kinase)
- RRAD (RRAD, Ras related glycolysis inhibitor and calcium channel regulator)
- RIT1 (Ras like without CAAX 1)
- MAPK1 (mitogen-activated protein kinase 1)
- ADORA2A (adenosine A2a receptor)
- SHC1 (SHC adaptor protein 1)
- RPS6KA2 (ribosomal protein S6 kinase A2)
- PPP2R1B (protein phosphatase 2 scaffold subunit Abeta)
- EGR4 (early growth response 4)
- FOSB (FosB proto-oncogene, AP-1 transcription factor subunit)
- DUSP4 (dual specificity phosphatase 4)
- LYL1 (LYL1 basic helix-loop-helix family member)
- MAPK3 (mitogen-activated protein kinase 3)
- BRAF (B-Raf proto-oncogene, serine/threonine kinase)
- CHD4 (chromodomain helicase DNA binding protein 4)
- ATF1 (activating transcription factor 1)
- MAPK11 (mitogen-activated protein kinase 11)
- AP2S1 (adaptor related protein complex 2 subunit sigma 1)
- SHC3 (SHC adaptor protein 3)
- ELK1 (ETS transcription factor ELK1)
- ADCYAP1 (adenylate cyclase activating polypeptide 1)
- NAB2 (NGFI-A binding protein 2)
- MEF2A (myocyte enhancer factor 2A)
- PPP2CB (protein phosphatase 2 catalytic subunit beta)
- PPP2R5D (protein phosphatase 2 regulatory subunit B'delta)
- RAPGEF1 (Rap guanine nucleotide exchange factor 1)
- RHOA (ras homolog family member A)
- RALGDS (ral guanine nucleotide dissociation stimulator)
- IRS2 (insulin receptor substrate 2)
- DNM3 (dynamin 3)
- ID4 (inhibitor of DNA binding 4)
- HRAS (HRas proto-oncogene, GTPase)
- TPH1 (tryptophan hydroxylase 1)
- YWHAB (tyrosine 3-monooxygenase/tryptophan 5-monooxygenase activation protein beta)
- MAPK14 (mitogen-activated protein kinase 14)
- PPP2R1A (protein phosphatase 2 scaffold subunit Aalpha)
- PPP2CA (protein phosphatase 2 catalytic subunit alpha)
- SOS1 (SOS Ras/Rac guanine nucleotide exchange factor 1)
- SH3GL2 (SH3 domain containing GRB2 like 2, endophilin A1)
- IRS1 (insulin receptor substrate 1)
- RPS6KA5 (ribosomal protein S6 kinase A5)
- MEF2D (myocyte enhancer factor 2D)
- JUNB (JunB proto-oncogene, AP-1 transcription factor subunit)
- CDK5 (cyclin dependent kinase 5)
- DUSP3 (dual specificity phosphatase 3)
- AP2A1 (adaptor related protein complex 2 subunit alpha 1)
- CRKL (CRK like proto-oncogene, adaptor protein)
- CDK5R1 (cyclin dependent kinase 5 regulatory subunit 1)
- PIK3R1 (phosphoinositide-3-kinase regulatory subunit 1)
- MAP2K5 (mitogen-activated protein kinase kinase 5)
- KRAS (KRas proto-oncogene, GTPase)
- SRF (serum response factor)
- AP2M1 (adaptor related protein complex 2 subunit mu 1)
- RIT2 (Ras like without CAAX 2)
- RPS6KA1 (ribosomal protein S6 kinase A1)
- TCF12 (transcription factor 12)
- MAPKAPK3 (MAPK activated protein kinase 3)
- NGF (nerve growth factor)
- EGR3 (early growth response 3)
- ADCYAP1R1 (ADCYAP receptor type I)
- DNM1 (dynamin 1)
- CREB1 (cAMP responsive element binding protein 1)
- REST (RE1 silencing transcription factor)
- GRB2 (growth factor receptor bound protein 2)
- DUSP6 (dual specificity phosphatase 6)
- MAP2K1 (mitogen-activated protein kinase kinase 1)
- CLTA (clathrin light chain A)
- ASCL1 (achaete-scute family bHLH transcription factor 1)
- MAPK13 (mitogen-activated protein kinase 13)
- AP2B1 (adaptor related protein complex 2 subunit beta 1)
- RALB (RAS like proto-oncogene B)
- JUND (JunD proto-oncogene, AP-1 transcription factor subunit)
- MAPKAPK2 (MAPK activated protein kinase 2)
- KIDINS220 (kinase D interacting substrate 220)
- CRK (CRK proto-oncogene, adaptor protein)
- TRIB1 (tribbles pseudokinase 1)
- NRAS (NRAS proto-oncogene, GTPase)
- DUSP7 (dual specificity phosphatase 7)
- SHC2 (SHC adaptor protein 2)
- FOSL1 (FOS like 1, AP-1 transcription factor subunit)
- FRS2 (fibroblast growth factor receptor substrate 2)
- VGF (VGF nerve growth factor inducible)
- DNAL4 (dynein axonemal light chain 4)
- FOS (Fos proto-oncogene, AP-1 transcription factor subunit)
- RPS6KA3 (ribosomal protein S6 kinase A3)
- CDK5R2 (cyclin dependent kinase 5 regulatory subunit 2)
- RAP1A (RAP1A, member of RAS oncogene family)
- MEF2C (myocyte enhancer factor 2C)
- PLCG1 (phospholipase C gamma 1)
- TF (transferrin)
- NAB1 (NGFI-A binding protein 1)
- ID3 (inhibitor of DNA binding 3)
- ARC (activity regulated cytoskeleton associated protein)
- ID2 (inhibitor of DNA binding 2)
- MAPK12 (mitogen-activated protein kinase 12)
- PIK3R2 (phosphoinositide-3-kinase regulatory subunit 2)
- ATF2 (activating transcription factor 2)
- NTRK2 (neurotrophic receptor tyrosine kinase 2)
- PIK3CB (phosphatidylinositol-4,5-bisphosphate 3-kinase catalytic subunit beta)
- MAPK7 (mitogen-activated protein kinase 7)
- CLTC (clathrin heavy chain)
- VRK3 (VRK serine/threonine kinase 3)
- SGK1 (serum/glucocorticoid regulated kinase 1)
- STAT3 (signal transducer and activator of transcription 3)

Link: https://reactome.org/PathwayBrowser/#/R-HSA-187037
